# mmu-miR-299a-3p

Organism: Mus musculus
Source: DIANA-TarBase v9

Targets supported by HITS-CLIP (2):
- Prkar1a (protein kinase, cAMP dependent regulatory, type I, alpha)
- Zfp958 (zinc finger protein 958)
